Organism: Homo sapiens
Source: Enrichr library Rare Diseases GeneRIF Gene Lists
Set type: genes associated with a disease
Resource: https://www.ncbi.nlm.nih.gov/gene/about-generif

Genes (56):
- VPS11 (VPS11 core subunit of CORVET and HOPS complexes)
- HINT1 (histidine triad nucleotide binding protein 1)
- HEPACAM (hepatic and glial cell adhesion molecule)
- ATL1 (atlastin GTPase 1)
- PRPS1 (phosphoribosyl pyrophosphate synthetase 1)
- OPA1 (OPA1 mitochondrial dynamin like GTPase)
- LMNB1 (lamin B1)
- FIG4 (FIG4 phosphoinositide 5-phosphatase)
- SLC12A6 (solute carrier family 12 member 6)
- VHL (von Hippel-Lindau tumor suppressor)
- WNK1 (WNK lysine deficient protein kinase 1)
- ELP1 (elongator acetyltransferase complex subunit 1)
- SPG11 (SPG11 vesicle trafficking associated, spatacsin)
- NTRK1 (neurotrophic receptor tyrosine kinase 1)
- SLC25A46 (solute carrier family 25 member 46)
- HSPB3 (heat shock protein family B (small) member 3)
- ATP7A (ATPase copper transporting alpha)
- PLXNA1 (plexin A1)
- TTR (transthyretin)
- GJB1 (gap junction protein beta 1)
- SCYL1 (SCY1 like pseudokinase 1)
- HSPB1 (heat shock protein family B (small) member 1)
- ADAR (adenosine deaminase RNA specific)
- BSCL2 (BSCL2 lipid droplet biogenesis associated, seipin)
- HARS1 (histidyl-tRNA synthetase 1)
- EGR2 (early growth response 2)
- WASHC5 (WASH complex subunit 5)
- PCBP1 (poly(rC) binding protein 1)
- IGHMBP2 (immunoglobulin mu DNA binding protein 2)
- HK1 (hexokinase 1)
- CNTF (ciliary neurotrophic factor)
- SCN9A (sodium voltage-gated channel alpha subunit 9)
- TRPV4 (transient receptor potential cation channel subfamily V member 4)
- REEP1 (receptor accessory protein 1)
- MLC1 (modulator of VRAC current 1)
- GJC2 (gap junction protein gamma 2)
- TUBB4A (tubulin beta 4A class IVa)
- ETFDH (electron transfer flavoprotein dehydrogenase)
- KIF1A (kinesin family member 1A)
- KIF5A (kinesin family member 5A)
- NGLY1 (N-glycanase 1)
- SYT2 (synaptotagmin 2)
- IFRD1 (interferon related developmental regulator 1)
- PMP22 (peripheral myelin protein 22)
- AKT1 (AKT serine/threonine kinase 1)
- ALS2 (alsin Rho guanine nucleotide exchange factor ALS2)
- DNMT1 (DNA methyltransferase 1)
- NF2 (NF2, moesin-ezrin-radixin like (MERLIN) tumor suppressor)
- HSPB8 (heat shock protein family B (small) member 8)
- MAG (myelin associated glycoprotein)
- DCTN1 (dynactin subunit 1)
- HYCC1 (hyccin PI4KA lipid kinase complex subunit 1)
- GARS1 (glycyl-tRNA synthetase 1)
- SPTLC1 (serine palmitoyltransferase long chain base subunit 1)
- NAGLU (N-acetyl-alpha-glucosaminidase)
- PHOX2B (paired like homeobox 2B)

Set: Hereditary peripheral nervous disorder
